Transcription factor: BHLHE23 (basic helix-loop-helix family member e23)
Species: Homo sapiens
Database: ChEA3 tissue library, retina
Content: genes co-expressed with the factor in samples of this tissue

Co-expressed genes (300):
LRIT1, ANO2, PDE6B, GRK1, FSCN2, GUCY2D, GUCA1A, DDC, RASSF2, GNAT1, FMN1, AQP4, RP5-1187M17.10, USH2A, KCNV2, TMEM215, ALDOC, SLC12A5, ROM1, CNKSR2, USH1C, RP4-791K14.2, PRPH2, PDE6A, RS1,
GRK7, RGS9BP, GUCA1B, ADD1, LNP1, RRH, SLC25A25, RIMS2, DGKE, SYNPR, NRL, WIF1, TJP2, SLC34A1, RGS9, GPR37, SERPINI1, GNB1, CACNA1F, SAG, DRD1, CA2, ABCD2, DISC1, IMPG1,
FAM169A, CNGA1, EGF, RBP3, PLCH2, GPR152, FABP12, AIPL1, SLC6A6, CRY2, ABCA4, SPHKAP, TF, RP11-403I13.4, RP1L1, SV2B, LIX1, TULP4, RHO, ELOVL4, SERINC4, G6PC2, CABP4, PANK4, HECTD1,
KCNJ14, SYNGR1, PCP2, NXNL1, CFAP47, GRTP1, TMEM237, ATP8A2, PPP1R3F, LRTM1, VPS37A, SLC4A10, LMTK2, SLC24A1, DNAJC5, MOAP1, NGFR, KIAA0513, OR5P3, HS6ST1, NEURL1, PCDH15, RAX2, DMD, ZPBP,
PHLPP2, HPCAL4, WDR20, CPEB3, CLCN4, CARTPT, CRYM, SPTBN5, GAD1, SOWAHA, LGALSL, ZNF782, HLF, MYO3A, NSF, TIGD4, GLUL, TULP1, CAMSAP1, MCUR1, KCNA5, KRT8P46, RP11-476I15.6, NTRK2, SFMBT2,
DNAH7, ARR3, PRR35, SYP, BBS7, LHFPL3, ZDHHC2, TRDN, NAAA, AGT, SIK2, GLB1L2, GPR160, THSD1, DNAJC6, LRRC24, SYDE2, FRMPD2, VOPP1, OR3A2, GDF10, KCNH5, ATXN1, STPG2, MINAR1,
RDH12, SLC39A5, KLHL11, GNB5, SIPA1L2, FRMPD4, CCDC177, LRRC37A15P, GABRG1, GPR179, MEF2C, GABRA1, DDB1, PTPRU, KLHL8, ITPR2, GRM1, SYNDIG1L, PPP2R2B, ARL13B, CEP192, SCAMP5, SLC16A14P1, GPR137B, REEP2,
YPEL2, ULK4, IMPDH1, COL23A1, SCAPER, TMEM221, REEP6, PDE6G, ARSG, THSD7B, CNNM4, UNC13C, NKAPL, DOC2B, SCG2, SLC32A1, AC073464.4, SAMD11, RABGEF1, PRCD, TMEM196, PAIP2B, DUSP10, FRMPD1, RP11-529A4.12,
CBX7, EFR3A, TLCD5, MC4R, AANAT, PLA2G4C, CEP112, LAMP5, AMPH, PDE8A, TRAJ46, FAM78A, RTN4RL1, GUCA1C, FUNDC2P3, SERF1A, OXR1, AMIGO1, TRAJ45, CDS1, BCL2L13, PEX14, RETREG3, AGPAT3, SLC4A7,
HK1, CDC42EP4, LRIT2, CACNB2, SPEF1, CAMK1D, GUCY2F, LRRC39, MXRA7, DSCAML1, ABCG1, RALGAPA1, KLHL34, PNMA8B, VWA8, SAMD8, PCSK1, KRT222, CATSPERT, SEPTIN4, RIMS1, MTMR7, SNTB2, JAKMIP1, CTNNA2,
TRAJ34, RLBP1, ACSL3, RP11-738O11.13, MTA2, ELMOD1, LIFR, PGGT1BP1, TTC39C, BBS12, ZNF91, RP11-554D14.2, EPHB6, FRMPD2B, OPN1LW, EXOC6, MAK, AP3M2, TRAJ33, BICDL1, WDR7, UNC119, KRT18P33, OSBP2, KCNB1,
PLA2G12B, MYNN, MAPK4, ACSL6, DNAAF11, FAM149A, DCLK3, ENO2, SLC15A3, GNAT2, MNDA, JPH3, RP11-582E3.4, GNGT1, LHFPL4, TMCC2, PSD, SAMD7, MTUS1, CNN2P8, GUCY1B1, BBS9, TMED4, SNX29, PACSIN1
